Gene list: Hormone-Resistant Prostate Cancer
Species: Homo sapiens
Database: Harmonizome dataset DisGeNET Gene-Disease Associations
Link: https://www.disgenet.org/browser/0/1/0/C3898877
Set type: disease
Association: gene-disease associations curated from genetic association studies
Measurement: genetic association by data aggregation from genome-wide association and other genetic association studies

Genes (15):
- EGF (epidermal growth factor)
- FOLH1 (folate hydrolase 1)
- HPR (haptoglobin-related protein)
- BCL2 (BCL2 apoptosis regulator)
- HIF1A (hypoxia inducible factor 1 subunit alpha)
- CCND1 (cyclin D1)
- PTEN (phosphatase and tensin homolog)
- AR (androgen receptor)
- SPHK1 (sphingosine kinase 1)
- EGR1 (early growth response 1)
- KLK3 (kallikrein related peptidase 3)
- STAT3 (signal transducer and activator of transcription 3)
- E2F1 (E2F transcription factor 1)
- F2RL3 (F2R like thrombin or trypsin receptor 3)
- PAWR (pro-apoptotic WT1 regulator)
